Organism: Dictyostelium discoideum
Source: Gene Ontology annotations
Aspect: biological process
Evidence codes: IBA biological aspect of ancestor

Genes annotated directly (1):
- tbccd (tubulin binding cofactor C domain-containing protein): involved in, IBA

GO term: maintenance of Golgi location
Any process in which the Golgi is maintained in a specific location within a cell and prevented from moving elsewhere.
Identifier: GO:0051684
Synonyms: maintenance of Golgi apparatus localization; maintenance of Golgi body localization
Parent terms: is a Golgi localization; is a maintenance of organelle location
